RBM22 K562
Homo sapiens, ENCODE eCLIP, as collected in the RBP Gene Set Collection v1.0

Content: genes whose RNA carries reproducible eCLIP peaks of the protein in the named cell line

Bound RNAs (661):
AZIN1 CAPRIN1 SRSF3 ITCH SET RPL30 NCKAP1 ARHGAP21 GRM5 SOX2-OT RPS6 SLC37A3 HERC2 XPO1 LEPR SCARB1 POLK DDX21 BRD8 SF3B3 STAG2 RNU6-39P NACA TRIM28 NAP1L4
SETD5 RPS3A ZNF496 C22orf39 SNX9 BUB3 HMGCR PSMD14 RRM2 UBE2Z TRPM7 RNU6-1005P RPL21 SREK1 MLXIP CCS NCAPG2 UCK2 CD69 AP2B1 PFKP MARK3 HNRNPLL RBBP6 RPL37
DLST AKR1A1 FAM219B C8orf44 USP15 SSBP1 NPLOC4 SMC5 ARL5A PRMT7 ORC6 ANXA1 COP1 ZNF316 PRRC2A TUBA1B SLC30A10 DDIT4 TNRC6A SFT2D1 TUBB MTHFD2 EIF2AK1 PCBP2 MAT2A
ZNF451 ZMYND8 MFN2 SCAF4 TIAL1 IARS1 RBM25 VPS13D SURF4 LRRC61 RNU6-271P MCM7 VPS41 CCNB1 RPS25 C19orf48P SBNO1 NOP58 SFPQ RPS9 LCP1 WDR36 DCAF8 GOLGA4 LRPPRC
MARCHF6 CDCA8 PIK3CB ATXN2L HERC2P2 DIAPH1 FNBP4 EEF1G PDCD6IP NARF SRP9 HNRNPU PGK1 GEMIN8 FAM13B THRAP3 TFRC MEIOB RNU6-42P DYNC2I1 CREBZF AK2 SLC20A1 NKTR PRAME
MTR GS1-600G8.3 KMT5A SAR1A U2AF2 ATP6V0B PPIA GABRE SF3A3 TMEM63A SLC3A2 MLH1 GDI2 FUS ARRDC4 PTGES3 RPA2 STARD4 IGF2BP3 IMPG1 ACBD3 CPED1 WDR45B AARS1 TTL
PTBP2 RBMX SAFB2 GSTK1 GAS5 COQ4 MIR19A B2M XIST UQCRH RFC1 BEX4 FASTKD1 RBM5 CDC45 TENT2 CDK1 NUP88 RNF168 UBC ADAMTSL4 RNU6-13P FUBP3 RPL5 CA8
CORO1C SNHG12 ACTG1 FTH1 PDCD2 RPL35 SMARCC1 KDM1A MYC SENP3-EIF4A1 ZNF207 NR2C2 KDM5B FANCI SNHG1 DHX9 RPE HNRNPA2B1 WEE1 USP20 NUDT4 MPP1 ADSS2 THOC1 NMU
ENO1 IGF2BP1 ELOVL5 MED15 EIF4A2 RBM28 HUWE1 PARP6 PPP6R2 TRAF4 RNU6-2 ABHD5 RNU6-45P YARS1 NSD2 HMGA1 NCBP1 PDK1 BMP2K RPS23 UBE4B HNRNPC POLE SLC25A3 NADK
CCT3 TTC17 PRP4K RARS1 PRKDC SPG11 DNAJB6 TPST2 PAFAH1B1 FOXJ3 FADS1 NOM1 MON2 RHEB KAT7 ATP2A2 DNAJC11 NUP205 MIX23 CLASP2 CUL1 KIF2C ZNF638 ASXL1 USP10
TAF15 HBP1 UBR3 TMEM39A SON RCOR1 DEK METTL9 RPL6 USP25 DOCK11 DDX39B RNA5SP359 TMEM222 METAP1 MIR223HG EIF3E OS9 B4GALT5 ADGRV1 PNISR ZNF800 GGA2 KIF22 AMD1
SMAP2 RAD21 DDX46 EGR1 H2AC6 ANKRD17 CAND1 VMP1 PABPC1 CMIP UFD1 LINC02754 VEGFA KMT2C ATP6V1G2-DDX39B ATP5F1A MRPL32 RSRP1 GPCPD1 METTL17 RICTOR CANX ANK1 FDFT1 ATAD2
KMT2E MTCH1 ORC3 HSP90B1 MARF1 DNM2 SRSF4 PTCD3 FOXM1 RNU6-16P EIF2S2 RPL7A RCC1 EIF2S3 EIF1B ESYT2 MYB YBX1 TXNIP SAMSN1 ANKRD12 WRN HERPUD1 PATL1 ZNF767P
HMGN2 HNRNPK RPS10-NUDT3 LEPROT TALDO1 CPOX DGCR8 LARS1 TCP1 CCT5 ZC3H18 SNHG15 GLO1 DDX5 TRA2B SNHG3 P4HA1 DHX15 ALYREF EIF3K RPL17-C18orf32 SKIC2 TRAP1 HMGB2 GPI
P4HB JMJD1C ANKRD36 BSDC1 CCNL1 ANAPC5 OGT SNRNP70 GLYR1 CCDC102B CAPZA1 POM121 USP34 MAPK1 CHASERR HMGXB3 CDC42 RNU6-1 HSPA5 RPS24 UCHL5 VDAC2 RABGGTB PIM1 TMEM214
RPL12 PICALM RNA5SP248 ZNF160 NCAPD2 AGO2 HSPA9 RPS2 RHAG RNU6-6P PANK3 LNPK TRNT1 RPS17 PABPC4 MIA3 BRD2 GSE1 BTG3 RIF1 GLUL DYNC1LI2 ITGB1 CDC27 RNF4
LSS MORC3 RNU6-647P TOP3B USP48 PTMA LDLR HNRNPA1 COPA PRRC2C RBM26 RNU6-4P PPIL2 BCAT1 RPS3 ACTG1P20 FUBP1 MIR20A NRDC KNTC1 RPL27A PUM1 RPLP2 OPLAH CEP43
UBP1 WARS1 XRCC2 FNIP1 PCSK6 RPL11 U2SURP GGT7 RANBP1 DTL EEF1A1 SRRM2 SLC6A6 MRS2 HNRNPR RCL1 PTBP1 HSP90AB1 RNF149 PHF19 KIF15 IMMT ERBIN CLCN7 ARPC3
DAZAP1 CEP192 CEPT1 ACACA SLC29A2 DBF4 NUP153 RPS10 HNRNPH1 PPP2R5C PSMA1 RNPS1 UBE3C TPR HERC1 NBAS SLC2A1 HMGCS1 PDCD10 LONP1 DDX42 SF1 FIP1L1 SMC4 NUP210
RNU6-46P SREBF2 MIR17HG CEP95 HIPK1 AUP1 RPL22 EZH2 FTL CALM2 RPS20 BPTF RNU6-36P CNOT10 MDM4 LARP1 DMTF1 WARS2-AS1 PRKAB1 USP24 VWDE RBM39 NUP214 EIF4G2 NOSTRIN
EIF4A1 RNU6-32P PSMD3 SDE2 RB1CC1 RNA5SP426 ATF2 RPL10A LIN9 UBR4 FMNL1-DT RPL17 ARHGAP11B ALG13 RHOT2 ARPC2 MATR3 EIF3D RNU6-637P CNOT1 ATP6V0A1 TARS1 PSME4 SS18 CDC14A
ALDH1A2 BAZ1B KCTD3 LRIG2 CDC42BPA GREB1 ERCC1 WDR26 RNF10 ADD1 PRKAR2B SLC38A2 TARDBP EIF4B SLC71A2 HBG2 TOP1 WTAP PLEKHB2 EXO1 RPL10 TAF1D MTX2 FAM91A1 LINC02533
PSMC2 HIRA MTERF3 ASH2L STRIP2 CLK1 ALAS2 PHRF1 ARHGAP17 SERBP1 KPNB1 HBE1 NCOA4 BCLAF1 YES1 RPLP0 RPS12 HNRNPD SYCP2L ATP11A HSPD1 DKC1 HP1BP3 CDK5RAP2 PAN3
RPL27 WASH9P TIA1 EWSR1 HSP90AA1 DDX55 LBR BCL2L1 NEMF CLTC HNRNPH3 STIL TNPO3 MACF1 RNF213 RAN RNU6-9 RACK1 KLHL36 SLC1A5 STXBP5 USP3 CRNDE PSMD13 PSAP
RAB27A RNU6-48P ENOSF1 RNU6-33P MRPL52 C8orf44-SGK3 BHLHE40 ASPM ZFYVE27 POM121C C1orf52 RBM6 EEF2 CENPC C2orf42 UBR5 RNU6-25P NETO2 CD46 SRCAP SRSF10 RPL9 HNRNPDL UBAC1 SP3
ARL6IP6 WSB1 UAP1 RAD23B IGF2R ECPAS CALR CHD2 GTSF1 ATP5F1B SLC26A5 SNRPA1 SRSF6 C1orf159 KLHDC10 SRSF5 URB2 KHDC4 UROD AP2A2 NUCLEOLIN UBE2K SRSF2 EIF1 NUP107
RPL3 NET1 GFPT1 HMGN1 HSPA8 CD164 KLC1 ABL1 PRC1 SFSWAP ARID1A
